# cortical granule (GO:0060473)

Organism: Homo sapiens
Source: miEAA, GO Annotations indirect mature

microRNAs (221):
hsa-miR-4310 hsa-miR-2467-3p hsa-miR-6742-3p hsa-miR-527 hsa-miR-106a-5p hsa-miR-4468 hsa-miR-4688 hsa-miR-765 hsa-miR-6777-5p hsa-miR-3650 hsa-miR-186-3p hsa-miR-150-5p hsa-miR-5197-3p hsa-miR-373-3p hsa-miR-6799-5p hsa-miR-4763-3p hsa-miR-450a-1-3p hsa-miR-6771-3p hsa-miR-203a-3p hsa-miR-665 hsa-miR-6852-5p hsa-miR-148a-5p hsa-miR-520g-3p hsa-miR-15b-3p hsa-miR-106b-5p
hsa-miR-4533 hsa-miR-30b-3p hsa-miR-1305 hsa-miR-6779-5p hsa-miR-887-5p hsa-miR-7160-5p hsa-miR-6846-5p hsa-miR-4518 hsa-miR-20a-5p hsa-miR-7157-5p hsa-miR-1273h-5p hsa-miR-1321 hsa-miR-17-5p hsa-miR-4745-5p hsa-miR-5008-5p hsa-miR-6731-5p hsa-miR-520h hsa-miR-766-5p hsa-miR-1909-3p hsa-miR-6507-5p hsa-miR-4722-5p hsa-miR-412-3p hsa-miR-4779 hsa-miR-1225-3p hsa-miR-1266-5p
hsa-miR-216a-5p hsa-miR-6743-5p hsa-miR-4476 hsa-miR-3929 hsa-miR-4756-5p hsa-miR-302d-3p hsa-miR-6876-5p hsa-miR-1252-3p hsa-miR-6787-5p hsa-miR-6894-5p hsa-miR-5010-5p hsa-miR-3689c hsa-miR-8085 hsa-miR-149-3p hsa-miR-4731-5p hsa-miR-6883-5p hsa-miR-4649-3p hsa-miR-6752-5p hsa-miR-5589-5p hsa-miR-519d-3p hsa-miR-1207-5p hsa-miR-6849-3p hsa-miR-4768-3p hsa-miR-6766-5p hsa-miR-7155-3p
hsa-miR-302e hsa-miR-625-5p hsa-miR-3646 hsa-miR-4651 hsa-miR-6867-5p hsa-miR-875-3p hsa-miR-548aw hsa-miR-6756-5p hsa-miR-7106-5p hsa-miR-1237-5p hsa-miR-520a-3p hsa-miR-490-3p hsa-miR-4488 hsa-miR-4472 hsa-miR-6814-5p hsa-miR-5194 hsa-miR-4524a-3p hsa-miR-370-5p hsa-miR-122-5p hsa-miR-663a hsa-miR-9-5p hsa-miR-1226-3p hsa-miR-7111-5p hsa-miR-338-3p hsa-miR-4525
hsa-miR-6870-5p hsa-miR-302c-3p hsa-miR-320a-3p hsa-miR-6732-5p hsa-miR-6788-5p hsa-miR-7110-5p hsa-miR-5681a hsa-miR-6785-5p hsa-miR-877-3p hsa-miR-4706 hsa-miR-6778-5p hsa-miR-6722-3p hsa-miR-4538 hsa-miR-7154-3p hsa-miR-6848-5p hsa-miR-6782-5p hsa-miR-6821-5p hsa-miR-6124 hsa-miR-6783-5p hsa-miR-6893-5p hsa-miR-3689a-3p hsa-miR-1233-5p hsa-miR-16-5p hsa-miR-342-3p hsa-miR-2278
hsa-miR-6513-5p hsa-miR-4723-5p hsa-miR-4447 hsa-miR-1275 hsa-miR-1253 hsa-miR-3122 hsa-miR-1296-5p hsa-miR-6783-3p hsa-miR-423-3p hsa-miR-4257 hsa-miR-6716-3p hsa-miR-30c-2-3p hsa-miR-4478 hsa-miR-5698 hsa-miR-608 hsa-miR-6825-5p hsa-miR-3689b-3p hsa-miR-3148 hsa-miR-3141 hsa-miR-20b-5p hsa-miR-1910-5p hsa-miR-520b-3p hsa-miR-8070 hsa-miR-302b-3p hsa-miR-4747-5p
hsa-miR-520c-3p hsa-miR-4739 hsa-miR-124-3p hsa-miR-3136-3p hsa-miR-193b-3p hsa-miR-512-3p hsa-miR-520e-3p hsa-miR-4481 hsa-miR-3116 hsa-miR-324-3p hsa-miR-671-5p hsa-miR-93-5p hsa-miR-4749-5p hsa-miR-6878-5p hsa-miR-4693-3p hsa-miR-516a-5p hsa-miR-486-3p hsa-miR-302a-3p hsa-miR-4284 hsa-miR-6721-5p hsa-miR-5192 hsa-miR-6842-5p hsa-miR-637 hsa-miR-484 hsa-miR-3175
hsa-miR-4534 hsa-miR-4329 hsa-miR-4728-5p hsa-miR-197-3p hsa-miR-26b-5p hsa-miR-939-3p hsa-miR-5196-5p hsa-miR-1-3p hsa-miR-6780a-5p hsa-miR-149-5p hsa-miR-4665-5p hsa-miR-4316 hsa-let-7f-5p hsa-miR-7977 hsa-miR-518a-5p hsa-miR-940 hsa-miR-3664-3p hsa-miR-1827 hsa-miR-1193 hsa-miR-331-3p hsa-miR-4453 hsa-miR-372-3p hsa-miR-520d-3p hsa-miR-4428 hsa-miR-6889-5p
hsa-miR-3913-5p hsa-miR-6738-5p hsa-miR-1294 hsa-miR-6838-3p hsa-miR-92a-3p hsa-miR-30c-1-3p hsa-miR-3662 hsa-miR-24-3p hsa-miR-7847-3p hsa-miR-6871-5p hsa-miR-3179 hsa-miR-1343-3p hsa-miR-4697-5p hsa-miR-6818-5p hsa-miR-6808-5p hsa-miR-526b-3p hsa-miR-1245b-3p hsa-miR-1914-3p hsa-miR-92a-2-5p hsa-miR-1908-5p hsa-miR-4267
